Therapeutic Target Database, successful target

Drugs by highest clinical status
Approved: Lenacapavir
Phase 2: Vacc-4x; F4co vaccine
Phase 1: VH4004280; VH4011499

Function: Integrase: Catalyzes viral DNA integration into the host chromosome, by performing a series of DNA cutting and joining reactions. This enzyme activity takes place after virion entry into a cell and reverse transcription of the RNA genome in dsDNA. The first step in the integration process is 3' processing. This step requires a complex comprising the viral genome, matrix protein, Vpr and integrase. This complex is called the pre- integration complex (PIC). The integrase protein removes 2 nucleotides from each 3' end of the viral DNA, leaving recessed CA OH's at the 3' ends. In the second step, the PIC enters cell nucleus. This processis mediated through integrase and Vpr proteins, and allows the virus to infect a non dividing cell. This ability to enter the nucleus is specific of lentiviruses, other retroviruses cannot and rely on cell division to access cell chromosomes. In the third step, termed strand transfer, the integrase protein joins the previously processed 3' ends to the 5' ends of strands of target cellular DNA at the site of integration. The 5'-ends are produced by integrase-catalyzed staggered cuts, 5 bp apart. A Y-shaped, gapped, recombination intermediate results, with the 5'-ends of the viral DNA strands and the 3' ends of target DNA strands remaining unjoined, flanking a gap of 5 bp. The last step is viral DNA integration into host chromosome. This involves host DNA repair synthesis in which the 5 bp gaps between the unjoined strands are filled in and then ligated. Since this process occurs at both cuts flanking the HIV genome, a 5 bp duplication of host DNA is produced at the ends of HIV-1 integration. Alternatively, Integrase may catalyze the excision of viral DNA just after strand transfer, this is termed disintegration.
Synonyms: CA
Gene: HIV p24
Target: Human immunodeficiency virus Capsid p24 (HIV p24)
